# HCN channel complex

Organism: Canis lupus familiaris
Source: Gene Ontology annotations
Aspect: cellular component
Evidence codes: IBA biological aspect of ancestor; IEA electronic annotation

A cation ion channel with a preference for K+ over Na+ ions, which is activated by membrane hyperpolarization, and consists of a tetramer of HCN family members. Some members of this family (HCN1, HCN2 and HCN4) are also activated when cAMP binds to their cyclic nucleotide binding domain (CNBD). Channel complexes of this family play an important role in the control of pacemaker activity in the heart.

Genes annotated directly: part of, IBA; IEA (4):
HCN1, HCN3, HCN4, HCN2

Identifier: GO:0098855
Synonyms: K/Na hyperpolarization-activated cyclic nucleotide-gated channel complex; potassium/sodium hyperpolarization-activated cyclic nucleotide-gated channel complex
Parent terms: is a voltage-gated potassium channel complex
